# Posterior Choroidal Artery Infarction

Organism: Homo sapiens
Source: DisGeNET, curated associations
Class: Disease or Syndrome

Associated genes (11):
- ADH1B (alcohol dehydrogenase 1B (class I), beta polypeptide): score 0.30; CTD; 1 papers
- ALOX5AP (arachidonate 5-lipoxygenase activating protein): score 0.30; CTD; 0 papers
- F2 (coagulation factor II, thrombin): score 0.30; CTD; 0 papers
- F5 (coagulation factor V): score 0.30; CTD; 0 papers
- HBA1 (hemoglobin subunit alpha 1): score 0.30; CTD; 1 papers
- NOS3 (nitric oxide synthase 3): score 0.30; CTD; 0 papers
- NPY (neuropeptide Y): score 0.30; CTD; 1 papers
- PLAT (plasminogen activator, tissue type): score 0.30; CTD; 6 papers
- PLAU (plasminogen activator, urokinase): score 0.30; CTD; 3 papers
- PRKCH (protein kinase C eta): score 0.30; CTD; 0 papers
- VDR (vitamin D receptor): score 0.30; CTD; 1 papers

UMLS: C0887799
